eplerenone
Homo sapiens, Harmonizome dataset CTD Gene-Chemical Interactions

A steroid acid ester that has formula C24H30O6. (Chemical Entities of Biological Interest Ontology, CHEBI_31547)

Link: http://ctdbase.org/detail.go?type=chem&acc=C414690
Set type: chemical
Association: gene-chemical associations by manual literature curation
Measurement: association by literature curation

Genes (20):
TGFB1 NR3C2 CAT SOD2 SERPINE1 AGT OSR1 SOD1 SLC12A3 ACTA2 MAPK3 CDH1 FN1 OXSR1 STK39 NOS3 TGFBI NCF1 MAPK1 COL4A1
